# sporulation: increased rate

Organism: Saccharomyces cerevisiae S288C
Source: Saccharomyces Genome Database phenotype annotations

The formation of ascospores, which are the products of meiosis.

Genes whose perturbation gives this phenotype (6):
- SNT1 (Snt1p): null, homozygous diploid PMID:15643056
- HOS4 (Hos4p): null, homozygous diploid PMID:15643056
- SIF2 (Sif2p): null, homozygous diploid PMID:15643056
- SET3 (histone-binding protein SET3): null, homozygous diploid PMID:15643056
- HOS2 (histone deacetylase HOS2): null, homozygous diploid PMID:15643056
- RCK1 (putative serine/threonine protein kinase RCK1): null, homozygous diploid PMID:10778743
